hydrolase activity, acting on ester bonds
Xenopus tropicalis, Gene Ontology annotations

Catalysis of the hydrolysis of any ester bond.

Identifier: GO:0016788
Synonyms: esterase activity
Parent terms: is a hydrolase activity
Child terms with annotated genes: single-stranded DNA endonuclease activity (3); ribonuclease MRP activity (1); exonuclease activity (60); sulfuric ester hydrolase activity (16); lipase activity (113); thiolester hydrolase activity (40); DNA endonuclease activity, producing 5'-phosphomonoesters (15); DNA endonuclease activity, producing 3'-phosphomonoesters (6); RNA endonuclease activity producing 5'-phosphomonoesters, hydrolytic mechanism (66); double-stranded RNA-specific ribonuclease activity (3); phosphoric ester hydrolase activity (344); flap endonuclease activity (8); carboxylic ester hydrolase activity (133); N-acetyltaurine hydrolase activity (1); double-stranded DNA endonuclease activity (1)
Aspect: molecular function
Further genes annotated only to more specific terms: 646
Evidence codes: IBA biological aspect of ancestor; IEA electronic annotation; ISS sequence or structural similarity

Genes annotated directly (3):
- bkgd (beta-keto-L-gulonate decarboxylase): enables, IBA
- iah1 (iisoamyl acetate hydrolyzing esterase 1 (putative)): enables, IBA
- pgap3 (post-GPI attachment to proteins 3): enables, ISS; IBA

Genes annotated directly: enables, IEA (27):
acy3, aoah, aspa, dbr1, endov, enpp1, enpp2, ercc5, esd, exo1, fan1, fen1, lipa, lipc, LOC100492667, LOC100494905, LOC101732808, lypla1, lypla2, noct, nt5e, pgap1, plb1, pter, tatdn1,
tatdn2, tatdn3
